GO term: F-actin capping protein complex
Species: Xenopus laevis
Database: Gene Ontology annotations
Description: A heterodimer consisting of alpha and beta subunits that binds to and caps the barbed ends of actin filaments, thereby regulating the polymerization of actin monomers but not severing actin filaments.
Identifier: GO:0008290
Parent terms: is a protein-containing complex; part of actin cytoskeleton
Aspect: cellular component
Evidence codes: IEA electronic annotation

Genes annotated directly: part of, IEA (5):
- capza1.L (capping actin protein of muscle Z-line subunit alpha 1 L homeolog)
- capzb.L (capping actin protein of muscle Z-line subunit beta L homeolog)
- capza2.L (capping actin protein of muscle Z-line subunit alpha 2 L homeolog)
- capza2.S (capping actin protein of muscle Z-line subunit alpha 2 S homeolog)
- capzb.S (capping actin protein of muscle Z-line subunit beta S homeolog)
